TG(22:0/18:4(6Z,9Z,12Z,15Z)/18:3(6Z,9Z,12Z))
Homo sapiens, Harmonizome dataset HMDB Metabolites of Enzymes

Link: http://www.hmdb.ca/metabolites/HMDB46867
Set type: metabolite
Association: protein-metabolite associations by manual literature curation
Measurement: association by literature curation

Genes (34):
- APOA1 (apolipoprotein A1)
- APOA4 (apolipoprotein A4)
- APOA5 (apolipoprotein A5)
- APOB (apolipoprotein B)
- APOC3 (apolipoprotein C3)
- APOE (apolipoprotein E)
- CD36 (CD36 molecule (CD36 blood group))
- CEL (carboxyl ester lipase)
- CES1 (carboxylesterase 1)
- CETP (cholesteryl ester transfer protein)
- CPT1A (carnitine palmitoyltransferase 1A)
- CPT1B (carnitine palmitoyltransferase 1B)
- CPT2 (carnitine palmitoyltransferase 2)
- DGAT1 (diacylglycerol O-acyltransferase 1)
- DGAT2 (diacylglycerol O-acyltransferase 2)
- LIPA (lipase A, lysosomal acid type)
- LIPC (lipase C, hepatic type)
- LIPE (lipase E, hormone sensitive type)
- LIPF (lipase F, gastric type)
- LIPG (lipase G, endothelial type)
- LPL (lipoprotein lipase)
- MGLL (monoglyceride lipase)
- MOGAT1 (monoacylglycerol O-acyltransferase 1)
- MOGAT2 (monoacylglycerol O-acyltransferase 2)
- MOGAT3 (monoacylglycerol O-acyltransferase 3)
- MTTP (microsomal triglyceride transfer protein)
- P4HB (prolyl 4-hydroxylase subunit beta)
- PLB1 (phospholipase B1)
- PNLIP (pancreatic lipase)
- PNLIPRP1 (pancreatic lipase related protein 1)
- PNLIPRP2 (pancreatic lipase related protein 2 (gene/pseudogene))
- PNPLA3 (patatin like domain 3, 1-acylglycerol-3-phosphate O-acyltransferase)
- PNPLA4 (patatin like domain 4, phospholipase and triacylglycerol lipase)
- SLC27A1 (solute carrier family 27 member 1)
